Phenotype: normal septation index
Species: Schizosaccharomyces pombe
Database: PomBase single-locus phenotype annotations
Description: A cell population phenotype in which the septation index is normal (i.e. indistinguishable from wild type). The septation index is the proportion of the population undergoing septation at any given time, and is usually around 10% (varying between 7-15%) for vegetatively growing wild type cell populations, and less for stationary populations.
Identifier: FYPO:0001903
Parent terms: is a cell population phenotype; is a normal phenotype
Child terms with annotated genes: normal septation index in stationary phase (1)

Genes whose perturbation gives this phenotype (25):
- htb1 (histone H2B Htb1): htb1-K33A (amino_acid_mutation, Not assayed or wild type, microscopy) PMID:31262821; htb1-K33Q (amino_acid_mutation, Not assayed or wild type, microscopy) PMID:31262821; htb1-K33R (amino_acid_mutation, Not assayed or wild type, microscopy) PMID:31262821
- sec5 (exocyst complex subunit Sec5): sec5-S50A (amino_acid_mutation, Not assayed or wild type, microscopy) PMID:30726745
- rho3 (Rho family GTPase Rho3): rho3delta (deletion, microscopy) PMID:25724972
- cdc2 (cyclin-dependent protein kinase Cdk1/Cdc2): cdc2-3w (amino_acid_mutation, Not assayed or wild type, microscopy) PMID:1549179
- imp2 (F-BAR domain protein Imp2): imp2-17A (amino_acid_mutation, Not assayed or wild type, microscopy) PMID:34402513; imp2-11E (amino_acid_mutation, Not assayed or wild type, microscopy) PMID:34402513; imp2-28E (amino_acid_mutation, Not assayed or wild type, microscopy) PMID:34402513; 3 more
- pik1 (1-phosphatidylinositol 4-kinase Pik1): pik1-11 (amino_acid_mutation, Not assayed or wild type, microscopy) PMID:37815455
- par2 (serine/threonine protein phosphatase PP2A regulatory subunit B-56 Par2): par2delta (deletion, microscopy) PMID:11380623; par2delta (deletion, microscopy) PMID:10757751
- cbf11 (DNA-binding transcription factor, CBF1/Su(H)/LAG-1 family Cbf11): cbf11delta (deletion, microscopy) PMID:26366556
- mob1 (Sid2-Mob1 kinase complex regulatory subunit Mob1): mob1-R4 (unknown, Not assayed or wild type, microscopy) PMID:20805322
- sec3 (exocyst complex subunit Sec3): sec3-S201A (amino_acid_mutation, Not assayed or wild type, microscopy) PMID:30726745
- dsk1 (SR protein-specific kinase Dsk1): dsk1delta (deletion, cell growth assay) PMID:32062975
- rad1 (checkpoint clamp complex protein Rad1): rad1delta (deletion, microscopy) PMID:19723888
- srk1 (MAPK-activated protein kinase Srk1): srk1delta (deletion, microscopy) PMID:26575035
- clp1 (Cdc14 family protein phosphatase Clp1): clp1delta (deletion, microscopy) PMID:16950131
- pxl1 (paxillin-like protein Pxl1): pxl1-P18A+AxxA6 (amino_acid_mutation, Not assayed or wild type, microscopy) PMID:35108037; pxl1-C (partial_amino_acid_deletion, Overexpression, microscopy) PMID:18272786; pxl1-P18A (amino_acid_mutation, Not assayed or wild type, microscopy) PMID:35108037; 1 more
- par1 (serine/threonine protein phosphatase PP2A regulatory subunit B-56 Par1): par1-T73D,T75D (amino_acid_mutation, Not assayed or wild type, microscopy) PMID:42613054; par1-T73V,T75V (amino_acid_mutation, Not assayed or wild type, microscopy) PMID:42613054
- twf1 (twinfilin): twf1delta (deletion, microscopy) PMID:26575035
- toe1 (protein toe1): toe1+ (wild_type, Overexpression, microscopy) PMID:23695302
- chk1 (protein kinase Chk1): chk1delta (deletion, microscopy) PMID:19723888
- cdc15 (F-BAR domain protein Cdc15): cdc15-22D (amino_acid_mutation, Not assayed or wild type, microscopy) PMID:32101481; cdc15-22A (amino_acid_mutation, Not assayed or wild type, microscopy) PMID:32101481
- cbf12 (DNA-binding transcription factor, CBF1/Su(H)/LAG-1 family Cbf12): cbf12delta (deletion, microscopy) PMID:26366556
- sog2 (leucine-rich repeat protein Sog2): sog2-delta1 (partial_amino_acid_deletion, Not assayed or wild type, microscopy) PMID:23649273
- fkh2 (DNA-binding forkhead transcription factor Fkh2): fkh2-3 (amino_acid_mutation, Not assayed or wild type, microscopy) PMID:25908789
- pom2 (DYRK family protein kinase Pom2): pom2delta (deletion, microscopy) PMID:22174761
- srw1 (substrate-specific mitotic G1 APC coactivator Srw1/Ste9): srw1delta (deletion, microscopy) PMID:9571240

Further genes annotated to more specific terms (1):
cnb1
